# TG(18:1(9Z)/22:5(4Z,7Z,10Z,13Z,16Z)/20:4(8Z,11Z,14Z,17Z))

Organism: Homo sapiens
Source: Harmonizome dataset HMDB Metabolites of Enzymes
Set type: metabolite
Association: protein-metabolite associations by manual literature curation
Measurement: association by literature curation

Genes (34):
- APOA1 (apolipoprotein A1)
- APOA4 (apolipoprotein A4)
- APOA5 (apolipoprotein A5)
- APOB (apolipoprotein B)
- APOC3 (apolipoprotein C3)
- APOE (apolipoprotein E)
- CD36 (CD36 molecule (CD36 blood group))
- CEL (carboxyl ester lipase)
- CES1 (carboxylesterase 1)
- CETP (cholesteryl ester transfer protein)
- CPT1A (carnitine palmitoyltransferase 1A)
- CPT1B (carnitine palmitoyltransferase 1B)
- CPT2 (carnitine palmitoyltransferase 2)
- DGAT1 (diacylglycerol O-acyltransferase 1)
- DGAT2 (diacylglycerol O-acyltransferase 2)
- LIPA (lipase A, lysosomal acid type)
- LIPC (lipase C, hepatic type)
- LIPE (lipase E, hormone sensitive type)
- LIPF (lipase F, gastric type)
- LIPG (lipase G, endothelial type)
- LPL (lipoprotein lipase)
- MGLL (monoglyceride lipase)
- MOGAT1 (monoacylglycerol O-acyltransferase 1)
- MOGAT2 (monoacylglycerol O-acyltransferase 2)
- MOGAT3 (monoacylglycerol O-acyltransferase 3)
- MTTP (microsomal triglyceride transfer protein)
- P4HB (prolyl 4-hydroxylase subunit beta)
- PLB1 (phospholipase B1)
- PNLIP (pancreatic lipase)
- PNLIPRP1 (pancreatic lipase related protein 1)
- PNLIPRP2 (pancreatic lipase related protein 2 (gene/pseudogene))
- PNPLA3 (patatin like domain 3, 1-acylglycerol-3-phosphate O-acyltransferase)
- PNPLA4 (patatin like domain 4, phospholipase and triacylglycerol lipase)
- SLC27A1 (solute carrier family 27 member 1)

Link: http://www.hmdb.ca/metabolites/HMDB50156
